Transcription factor: HMBOX1 (homeobox containing 1)
Species: Homo sapiens
Database: ChEA3, Enrichr query co-occurrence library
Content: the 300 genes that most often appear with the factor in gene lists submitted for enrichment analysis

Co-occurring genes (297):
NCOA3 PXDN LCOR BHLHE40 NFAT5 KMT2C PDPK1 CHD6 LPP ZBTB20 TNRC6B LRIG1 TRAF3 HIPK2 DPYSL2 UTRN DDR2 PIK3R1 PRKCSH HHAT RORA NFIA ARID5B CELSR1 HECA
GNPDA1 TCF7L2 HOOK2 CTDSP2 MRTFA ATXN1 BPTF FOXP1 HELZ EGR1 AHNAK CHD9 KLHL24 PRRC2C MACF1 ZFHX3 TEAD1 SRCAP BBX BMPR2 VEGFA ANK3 DST CHD2 WSB1
KMT2A AFF4 PIGU EPAS1 WNK1 NF1 TAOK1 ZFP36L1 KMT2E JMJD1C NAV2 KLF6 AGO2 EFNA2 TNS3 PSD3 DUSP12 FOXO3 NFIB MEF2C ITPR1 HIVEP2 LNPEP NIPBL MEF2A
POLR1G COLEC11 KLF4 VPS13C ABCA1 AKAP13 CDKN1A BAZ2B THBS1 AFF1 HOOK1 MAST4 RREB1 SPTBN1 SPEN ZEB1 ARHGEF12 TNS1 VCAN DLEC1 SASH1 MBNL1 PRNP IRS2 SYNE2
PBX1 BCL6 JUN FOXN3 FOXO1 ERC1 AAK1 MYCBP2 IGFBP5 PTCH1 ASH1L AURKB CHD7 SYNE1 NRIP1 NCOR2 CUX1 TET2 ELK4 TXNIP PKN1 DDIT4 FOS EP300 BACH2
ABHD2 NEDD4L CPEB4 KLF7 SOX4 CBL SMAD3 HERC1 TNIK BRWD1 SMG1 ETS1 TCF12 KIF1B FRYL MTSS1 TNKS SSH2 CD44 JARID2 RERE SPAG9 TRPS1 ITM2C HOOK3
ZMYND8 FOSL2 ZMIZ1 SATB1 DAAM1 KAT6A TGFBR3 FZD9 ATRX FYN C1D ADD3 CBLB TBL1XR1 MED13L CELF2 PITRM1 RUNX1 PCMTD1 HIVEP1 KIF13B IGF1R TIMP3 MED13 CRIM1
CREBRF ZKSCAN1 PFKFB3 MELTF NELL2 FLNB ZNF292 ATF7IP CREB5 RFX3 PLPPR3 ENAH ITGA6 PCDHB16 XRN1 MSI2 CREB3L2 CDK19 CCSER2 MAP1B PTP4A3 GATAD2B ASAP1 PHF21A FNDC3B
NEDD9 KLF12 MGAM ZEB2 SOX6 SMARCA2 PDCD4 PHIP TGFBR2 POU2F1 SERPINB8 NR2C2 SESN3 PDE4D KAT6B NR4A2 PHC3 CEP350 BRIP1 CLASP1 PDE4DIP ZMAT3 PRKCE DOCK4 DICER1
MEF2D ITPR2 MYO5A DUSP6 LYST BIRC6 FANCA ERBIN RICTOR PTPN4 NCOA2 FRMD4A MYO9A BCL2 MDM4 ARID1A IL6ST ABLIM1 ZNF148 MTUS1 HBP1 ANKRD12 MXI1 LIFR NOTCH2
TET3 SMIM29 APC SEMA6A SH3PXD2A CREBBP NIBAN1 FBN1 FRY DMTF1 VPS13B ANK2 LMO7 DTNA SPRED2 SLC38A1 LAMC1 PRRC2B NBEA TACC1 OSBPL8 NCOA1 UBR5 CEMIP2 NR3C1
ATF3 SORL1 RBFOX2 ITPKB PRDM2 TANC2 MBNL2 ATP2B4 KDM3A ANKRD11 YPEL2 FNDC3A SOS1 ETV1 MRTFB FN1 HDAC4 MLF2 HIF1A DOCK9 PTK2 CXCR4
